pax-3 (Paired box protein 3 homolog)
Caenorhabditis elegans, GTRD 18.06

Method: at least one ChIP-seq meta-cluster of the factor in the promoter, -1000 to +100 bp from the transcription start site

Bound genes (9):
wbp-4, F56G4.6, C17C3.23, mtcu-2, F44E5.5, sls-2.2, pinn-1, C17C3.22, F44E5.4
